# MYELOID NODE2894

Organism: Homo sapiens
Source: SignatureDB (Staudt laboratory)

Genes (11):
AQP9, C5AR1, CD14, CD163, CSF1R, CSF3R, FPR1, MS4A6A, PLBD1, S100A12, TREM1
